Kinase: PIM1 (Pim-1 proto-oncogene, serine/threonine kinase)
Species: Homo sapiens
Database: KEA3, ARCHS4.coexp library
Content: genes co-expressed with the kinase across public RNA-seq samples

Co-expressed genes (300):
ABCA7, ABCB10, ABCB10P4, ABTB1, ACAP1, ADAM8, ADAMTS14, ADAMTSL4, ADCY7, ADGRE3, ADGRE5, ADIPOR1, AKNA, ALAS2, ALDH1A2, ANK1, AP5B1, APOBR, ARAP1, ARHGAP25, ARHGAP30, ARHGAP4, ARHGAP45, ARHGAP9, ARHGEF1,
ARHGEF2, ARRB2, ARRDC2, ASCC2, ATP2A3, ATXN2L, BCL2L1, BCL3, BLVRB, BMP2K, BTK, CARD11, CBFA2T3, CCDC88B, CCND3, CD247, CD37, CD53, CD7, CDC34, CFP, CHST11, CISH, CIZ1, CMTR1,
CNPPD1, CORO1A, CORO7, CPED1, CR1L, CSF2RB, CSK, CTCFL, CTSS, CYBA, CYTH1, CYTH4, DCAF12, DCAF15, DEDD2, DEF6, DIAPH1, DMTN, DNM2, DOCK2, DOCK8, DOK3, EFHD2, EHBP1L1, EHD1,
EIF2AK1, ELF4, EML3, EPB41, EPB42, ERMAP, ETS1, FAM117A, FAM178B, FAM78A, FBRS, FBXO7, FECH, FERMT3, FGD3, FGR, FLOT2, FMNL1, FOXO4, FRAT2, FURIN, GAGE1, GATA1, GIMAP1-GIMAP5, GMIP,
GNA15, GPSM3, GRK2, GRK6, GTPBP2, GYPA, GYPC, HBA1, HBG2, HCK, HCLS1, HDAC7, HEMGN, HIRA, HK1, HLA-A, HLA-B, HLA-C, HLA-E, ICAM3, IKZF1, IL10RA, IL16, IL4R, IL6R,
INPP5D, IRF1, ISY1-RAB43, ITGAL, ITGB2, JAML, KCNH2, KDM7A, KEL, KLF1, KLF13, KLF2, LAPTM5, LCP1, LCP2, LDB1, LILRB2, LILRB3, LIMD2, LITAF, LPIN2, LRCH4, LSP1, LYL1, LYN,
MAN2A2, MAPKAPK2, MARCHF8, MCL1, MED15, MED25, MKRN1, MOB3A, MPP1, MSN, MXD1, MYO1F, MYO1G, MYO9B, NADK, NATD1, NBEAL2, NCF1B, NCF1C, NCF2, NCF4, NCOA4, NFAM1, NFE2, NFKB2,
NIBAN1, NOP53, NUP210, NUP214, OAZ1, OGFR, OR2W3, OR51B4, OSBP2, OSCAR, PARVG, PBX2, PCBP1, PHF19, PHOSPHO1, PICALM, PIK3CD, PIK3R5, PILRA, PIM2, PIM3, PKLR, PKN1, PLCB2, PNRC1,
PPM1F, PPP1R18, PPP6R1, PRAME, PRKCB, PSD4, PTK2B, PTPN6, PTPRC, PYCR2, R3HDM4, RAB35, RAC2, RARA, RASA3, RASAL3, RASGRP2, RASSF5, RBM38, RCSD1, RELB, RGS14, RHAG, RHOG, RHOXF2,
RILP, RIN3, RIPOR2, RNF10, RNF166, RNF19B, RPL23AP42, RPL23AP47, RPS6KA1, S1PR4, SAGE1, SBNO2, SELL, SELPLG, SH3BP1, SHKBP1, SIAH2, SIPA1, SLC25A37, SLC25A39, SLC6A6, SMAP2, SOCS3, SPI1, SPN,
SPTA1, SPTB, SSX1, STAT5A, STAT5B, STAT6, STK10, STK11, STK40, STRADB, STXBP2, SUN2, TAL1, TALDO1, TAP1, TBC1D10C, TCIRG1, TCP11L2, TFRC, TGFB1, TLN1, TLR8, TMC6, TMC8, TMCC2,
TNFRSF10C, TNFRSF1B, TNIP1, TRANK1, TRIM10, TXNIP, TYK2, UBAC1, UBALD2, UBXN6, UNC13D, USP15, USP20, VASP, WAS, WDTC1, WIPF1, XK, XPO6, XPO7, YOD1, YPEL3, ZAP70, ZBTB7B, ZDHHC18
